# pyruvate kinase activity

Organism: Homo sapiens
Source: Gene Ontology annotations
Aspect: molecular function
Evidence codes: EXP inferred from experiment; IBA biological aspect of ancestor; IDA direct assay; IEA electronic annotation; NAS non-traceable author statement; TAS traceable author statement

Catalysis of the reaction: ADP + H+ + phosphoenolpyruvate = ATP + pyruvate.

Genes annotated directly (2):
- PKM (pyruvate kinase M1/2): enables, EXP PMID:11960989; EXP PMID:15996096; EXP PMID:1854723; IDA PMID:20005212; 8 more
- PKLR (pyruvate kinase L/R): enables, EXP PMID:11960989; NAS PMID:1445295; EXP PMID:15996096; TAS PMID:3126495; 2 more

Complexes and other annotated entities (1):
- PKL pyruvate kinase complex: enables, IDA PMID:23270483

Identifier: GO:0004743
Parent terms: is a phosphotransferase activity, alcohol group as acceptor
